# Hansen's disease

Organism: Homo sapiens
Source: Enrichr library Rare Diseases GeneRIF Gene Lists
Set type: genes associated with a disease
Resource: https://www.ncbi.nlm.nih.gov/gene/about-generif

Genes (186):
AHR APOE APOH BAD BAK1 BCL10 BTNL2 CASP3 CASP8 CBLB CCDC122 CCDC88B CCL11 CCL17 CCL18 CCL2 CD14 CD1A CD1B CD207 CD209 CD247 CFH CORO1A CRBN
CTLA4 CTSC CUBN CXCL10 CXCR3 CYP2E1 DDX39B DEFB1 DEFB103B DSG1 ERBB2 F13A1 FCGR1A FCN1 FCN2 FCN3 FOXP3 GATA3 GSTM1 GZMA GZMB HLA-A HLA-B HLA-C HLA-DQA1
HLA-DQB1 HLA-DRB1 HLA-DRB4 HSPA1A HSPA4 IDO1 IFNB1 IFNG IFNGR1 IFNGR2 IL10 IL12B IL12RB1 IL12RB2 IL17A IL17F IL18R1 IL1A IL1B IL1R1 IL1RN IL2 IL23R IL2RA IL4
IL5 IL6 IRGM JAG1 JAK2 JUN KIR2DL1 KIR2DL2 KIR2DL3 KIR2DL4 KIR2DL5A KIR2DP1 KIR2DS1 KIR2DS2 KIR2DS3 KIR2DS4 KIR2DS5 KIR3DL1 KIR3DL2 KIR3DL3 KIR3DP1 KIR3DS1 KRT10 LACC1 LAMA2
LCK LGALS3 LILRA2 LIPE LRRK2 LTA LTA4H MAPK1 MAPK3 MAPT MASP2 MAVS MBL2 MCL1 MFN2 MICA MICB MIF MIR146A MIR17 MIR181A1 MIR21 MIR346 MIRLET7A1 MRC1
NEBL NFKB1 NGF NINJ1 NLRP1 NLRP3 NOD1 NOD2 NOS2 OASL OCA2 OPA1 PACRG PARL PDCD4 PHEX PINK1 PLA2G1B PLA2G5 PLA2G6 PLIN1 PLIN2 POLG PRKCE PRKN
PTPN22 RAB32 RELA RIPK2 S100A12 SELE SELP SLAMF1 SLC11A1 SLC35D1 SNCA SOD2 SP110 STAT1 STAT3 STAT4 STING1 TAP1 TFAM TGFB1 TIRAP TLR1 TLR2 TLR4 TLR6
TLR9 TNF TNFAIP3 TNFRSF1A TNFSF15 TNFSF8 TOLLIP TREM1 TREM2 VDR ZAP70
